normal level of sumoylated protein in cell
Schizosaccharomyces pombe, PomBase single-locus phenotype annotations

A cell phenotype observed in the vegetative growth phase of the life cycle in which the amount of sumoylated protein measured in a cell is normal (i.e. indistinguishable from wild type). Total protein or a specific protein may be affected.

Identifier: FYPO:0002776
Synonyms: normal level of sumoylated protein during vegetative growth; normal sumoylated protein level
Parent terms: is a normal protein level during vegetative growth

Genes whose perturbation gives this phenotype (6):
- rhp18 (postreplication repair E3 ubiquitin-protein ligase): rhp18delta (deletion, Co-immunoprecipitation experiment) PMID:30348841
- hus5 (small ubiquitin-like modifier-conjugating enzyme Hus5): hus5+ (wild_type, Overexpression, Western blot assay) PMID:12597774
- rad31 (E1 ubiquitin-activating protein Rad31): rad31+ (wild_type, Overexpression, Western blot assay) PMID:12597774
- slx8 (SUMO-targeted ubiquitin-protein ligase E3 Slx8): slx8-1 (unknown, Not assayed or wild type, Western blot assay) PMID:26537787
- nup132 (nucleoporin, WD repeat Nup132): nup132delta (deletion, Western blot assay) PMID:26221037
- uba2 (SUMO E1-like activator enzyme Uba2): fub2+ (wild_type, Overexpression, Western blot assay) PMID:12597774
